Organism: Escherichia coli K-12 MG1655
Source: iModulonDB, dataset modulome
Method: independent component analysis of an RNA expression compendium
Expression variance explained: 0.48%

Member genes:
- csiD (b2659): PF08943 family protein CsiD [Energy production and conversion]
- lhgO (b2660): L-2-hydroxyglutarate oxidase [Energy production and conversion]
- gabD (b2661): NADP(+)-dependent succinate-semialdehyde dehydrogenase [Energy production and conversion]
- gabT (b2662): 4-aminobutyrate aminotransferase GabT [Amino acid transport and metabolism]
- gabP (b2663): 4-aminobutyrate:H(+) symporter [Amino acid transport and metabolism]

iModulon: Glutarate iModulon
Regulator: RpoS+H-NS+Crp+Lrp+GlaR+ppGpp
Function: Glutarate/aminobutyrate transport and catabolism
Category: Carbon Metabolism
Overlap with the known regulon: precision 100%, recall 100%
